severe congenital neutropenia 1
Xenopus tropicalis, Alliance of Genome Resources disease annotations

A severe congenital neutropenia that has material basis in heterozygous mutation in the neutrophil elastase gene on chromosome 19p13.

Identifier: DOID:0080625
Synonyms: SCN1; severe congenital neutropenia, autosomal dominant 1
Parent terms: is a autosomal dominant severe congenital neutropenia
Evidence codes: IEA electronic annotation

Associated genes (1):
- prtn3 (proteinase 3): implicated via orthology, IEA based on ELANE (Hsa)
